# NAP1L1

Organism: Homo sapiens
Source: Enrichr library BioPlex 2017
Set type: proteins that physically interact with the named protein or belong to its complex
Resource: http://bioplex.hms.harvard.edu/

Genes (22):
AURKAIP1, EPB41L5, FNTA, FNTB, GNAS, H2AC21, H2AX, H2BC1, MRPL35, NAP1L4, NAP1L5, NOP16, RIC8B, RPL15, RPL17, RPL18, RPL24, RPL36A, RPL36AL, SDAD1, UBE2O, VTN
